Organism: Rattus norvegicus
Source: Alliance of Genome Resources disease annotations
Evidence codes: IEA electronic annotation

Associated genes (1):
- Eya4 (EYA transcriptional coactivator and phosphatase 4): implicated via orthology, IEA based on EYA4 (Hsa)

Disease: dilated cardiomyopathy 1J
A dilated cardiomyopathy that has material basis in mutation in the EYA4 gene on chromosome 6q23.2.
Identifier: DOID:0110440
Synonyms: CMD1J; dilated cardiomyopathy with sensorineural hearing loss, autosomal dominant; neurosensory deafness with dilated cardiomyopathy; neurosensory hearing loss with dilated cardiomyopathy; sensorineural deafness with dilated cardiomyopathy; sensorineural hearing loss with dilated cardiomyopathy
Parent terms: is a monogenic disease; is a sensorineural hearing loss; is a dilated cardiomyopathy
